Disease: rheumatic myocarditis
Species: Drosophila melanogaster
Database: Alliance of Genome Resources disease annotations
Identifier: DOID:8481
Synonyms: active rheumatic fever with myocarditis; acute rheumatic carditis; acute rheumatic myocarditis; Rheumatic degeneration of myocardium; rheumatic fever with myocarditis; rheumatoid myocarditis
Parent terms: is a rheumatic heart disease; is a bacterial infectious disease; is a myocarditis
Evidence codes: IEA electronic annotation

Associated genes (3):
- qua (quail): marker via orthology, IEA based on GSN (Hsa)
- fw (furrowed): marker via orthology, IEA based on SELE (Hsa)
- Gel (Gelsolin): marker via orthology, IEA based on GSN (Hsa)
